ovarian small cell carcinoma
Rattus norvegicus, Rat Genome Database disease ontology annotations

An ovarian carcinoma that is an undifferentiated neoplasm composed of primitive-appearing cells.

Identifier: DOID:6179
Parent terms: is a ovarian carcinoma
Evidence codes: ISO sequence orthology

Genes annotated directly (2):
- Tp53 (tumor protein p53): ISO from ClinVar
- Smarca4 (SWI/SNF related BAF chromatin remodeling complex subunit ATPase 4): ISO from ClinVar PMID:25741868
